# FLT1 (fms related receptor tyrosine kinase 1)

Organism: Homo sapiens
Source: KEA3, HIPPIE library
Content: binding partners from HIPPIE

Interacting proteins (80):
- AKT3 (AKT serine/threonine kinase 3)
- ANXA2 (annexin A2)
- ATR (ATR checkpoint kinase)
- C6orf58 (chromosome 6 open reading frame 58)
- CBL (Cbl proto-oncogene)
- CBLB (Cbl proto-oncogene B)
- CBLC (Cbl proto-oncogene C)
- CIP2A (cellular inhibitor of PP2A)
- CRK (CRK proto-oncogene, adaptor protein)
- CRKL (CRK like proto-oncogene, adaptor protein)
- CTNNB1 (catenin beta 1)
- EEA1 (early endosome antigen 1)
- EGF (epidermal growth factor)
- EPN1 (epsin 1)
- EPN2 (epsin 2)
- ETS1 (ETS proto-oncogene 1, transcription factor)
- FGF2 (fibroblast growth factor 2)
- FLT1 (fms related receptor tyrosine kinase 1)
- FYN (FYN proto-oncogene, Src family tyrosine kinase)
- GRB2 (growth factor receptor bound protein 2)
- HCK (HCK proto-oncogene, Src family tyrosine kinase)
- HSPG2 (heparan sulfate proteoglycan 2)
- ITCH (itchy E3 ubiquitin protein ligase)
- ITGA5 (integrin subunit alpha 5)
- ITGB1 (integrin subunit beta 1)
- KDR (kinase insert domain receptor)
- LDLR (low density lipoprotein receptor)
- MDM2 (MDM2 proto-oncogene)
- MTCL2 (microtubule crosslinking factor 2)
- NCK1 (NCK adaptor protein 1)
- NEDD4 (NEDD4 E3 ubiquitin protein ligase)
- NEDD4L (NEDD4 like E3 ubiquitin protein ligase)
- NRP1 (neuropilin 1)
- NRP2 (neuropilin 2)
- PDGFA (platelet derived growth factor subunit A)
- PDGFB (platelet derived growth factor subunit B)
- PDGFC (platelet derived growth factor C)
- PDGFD (platelet derived growth factor D)
- PGF (placental growth factor)
- PIK3CA (phosphatidylinositol-4,5-bisphosphate 3-kinase catalytic subunit alpha)
- PIK3CB (phosphatidylinositol-4,5-bisphosphate 3-kinase catalytic subunit beta)
- PIK3CD (phosphatidylinositol-4,5-bisphosphate 3-kinase catalytic subunit delta)
- PIK3R1 (phosphoinositide-3-kinase regulatory subunit 1)
- PIK3R2 (phosphoinositide-3-kinase regulatory subunit 2)
- PIK3R3 (phosphoinositide-3-kinase regulatory subunit 3)
- PKM (pyruvate kinase M1/2)
- PLCG1 (phospholipase C gamma 1)
- PLCG2 (phospholipase C gamma 2)
- PTK2 (protein tyrosine kinase 2)
- PTK2B (protein tyrosine kinase 2 beta)
- PTPN11 (protein tyrosine phosphatase non-receptor type 11)
- PTPRB (protein tyrosine phosphatase receptor type B)
- PTPRJ (protein tyrosine phosphatase receptor type J)
- RASA1 (RAS p21 protein activator 1)
- RNF41 (ring finger protein 41)
- ROBO4 (roundabout guidance receptor 4)
- S100A9 (S100 calcium binding protein A9)
- SCARB1 (scavenger receptor class B member 1)
- SCGB2A2 (secretoglobin family 2A member 2)
- SERPINB12 (serpin family B member 12)
- SH3GL1 (SH3 domain containing GRB2 like 1, endophilin A2)
- SH3GL3 (SH3 domain containing GRB2 like 3, endophilin A3)
- SH3GLB1 (SH3 domain containing GRB2 like, endophilin B1)
- SH3GLB2 (SH3 domain containing GRB2 like, endophilin B2)
- SHC1 (SHC adaptor protein 1)
- SHC2 (SHC adaptor protein 2)
- SMURF2 (SMAD specific E3 ubiquitin protein ligase 2)
- SRPK1 (SRSF protein kinase 1)
- STAT1 (signal transducer and activator of transcription 1)
- STAT3 (signal transducer and activator of transcription 3)
- TMC4 (transmembrane channel like 4)
- TMCO4 (transmembrane and coiled-coil domains 4)
- TMEM245 (transmembrane protein 245)
- TRAF6 (TNF receptor associated factor 6)
- VEGFA (vascular endothelial growth factor A)
- VEGFB (vascular endothelial growth factor B)
- VEGFC (vascular endothelial growth factor C)
- VEGFD (vascular endothelial growth factor D)
- WWP1 (WW domain containing E3 ubiquitin protein ligase 1)
- YES1 (YES proto-oncogene 1, Src family tyrosine kinase)
